Phenotype: abnormal circulating chemokine level
Species: Rattus norvegicus
Database: Rat Genome Database, Mammalian Phenotype annotations
Description: deviation from the normal levels of any of the class of pro-inflammatory cytokines that attract and activate leukocytes in the circulation
Identifier: MP:0010209
Parent terms: is a abnormal chemokine level; is a abnormal circulating cytokine level
Child terms with annotated genes: increased circulating chemokine level (1); abnormal circulating CCL3 level (1)

Genes whose perturbation gives this phenotype (1):
- Il1rl2 (interleukin 1 receptor-like 2): PMID:32048631

Further genes annotated to more specific terms (1):
Gja8
